Organism: Mus musculus (genes given as human orthologs)
Source: Harmonizome dataset MPO Gene-Phenotype Associations
Set type: phenotype
Association: gene-phenotype associations from phenotyping studies of knockout mice
Measurement: association by various assays depending on phenotype

Genes (79):
LPAR4, PORCN, SCRIB, MAP3K4, ARFGEF2, SLC32A1, MSX1, NR6A1, GPC3, SEC24B, EFEMP1, TCF15, NPRL3, KRAS, MAB21L2, IFT25, CALD1, RYR1, TBX20, PITX2, SHROOM3, ALX4, ROCK1, SMAD5, FENDRR,
IFT122, BMP2, FLNA, PTCH1, SMAD1, MBD4, HOXB4, NUAK1, NDST1, LUZP1, PDGFRA, GRHL2, PSEN1, TRIP11, AIP, FLRT3, CCN3, LRP1, GLI3, GDF11, IFT27, CYP26A1, YAP1, VANGL2, SLC12A5,
SOX11, SRD5A3, MEGF8, IL6ST, HOXB2, EFNB1, IGF2, AEBP1, RPL38, PTK7, PCSK5, LRP2, FURIN, CDKN1C, CALR, HIC1, RUNX1T1, MKS1, TP63, ARHGAP35, HOXA10, MARCKS, BMP4, CHUK, BMP1,
ALDH1A2, TFAP2A, ATXN1L, SLC27A4

Gene set: abnormal body wall morphology
any structural anomaly of the external portion of an animal body comprised of ectoderm and mesoderm layers that encloses the body cavity (Mammalian Phenotype Ontology, MP_0003385)
Link: http://www.informatics.jax.org/searches/Phat.cgi?id=MP:0003385
